microRNA set: cytoskeleton (GO:0005856)
Species: Mus musculus
Database: miEAA, GO Annotations indirect mature

microRNAs (214):
mmu-let-7a-5p, mmu-let-7b-5p, mmu-let-7c-5p, mmu-let-7d-5p, mmu-let-7e-5p, mmu-let-7f-5p, mmu-let-7g-5p, mmu-let-7i-5p, mmu-miR-10a-5p, mmu-miR-10b-5p, mmu-miR-1187, mmu-miR-1192, mmu-miR-1194, mmu-miR-1195, mmu-miR-1198-5p, mmu-miR-1199-5p, mmu-miR-124-3p, mmu-miR-1264-3p, mmu-miR-126a-5p, mmu-miR-129-1-3p, mmu-miR-129-2-3p, mmu-miR-129-5p, mmu-miR-1306-5p, mmu-miR-136-5p, mmu-miR-138-5p,
mmu-miR-139-5p, mmu-miR-141-3p, mmu-miR-142a-5p, mmu-miR-146a-5p, mmu-miR-148a-3p, mmu-miR-149-5p, mmu-miR-150-5p, mmu-miR-155-5p, mmu-miR-15a-5p, mmu-miR-17-5p, mmu-miR-181a-5p, mmu-miR-1843b-5p, mmu-miR-185-5p, mmu-miR-1892, mmu-miR-1894-3p, mmu-miR-1894-5p, mmu-miR-1896, mmu-miR-18a-5p, mmu-miR-18b-5p, mmu-miR-190a-5p, mmu-miR-1927, mmu-miR-1933-3p, mmu-miR-1943-5p, mmu-miR-1954, mmu-miR-1955-3p,
mmu-miR-1956, mmu-miR-1961, mmu-miR-1968-5p, mmu-miR-1971, mmu-miR-1981-5p, mmu-miR-199b-3p, mmu-miR-19a-3p, mmu-miR-19b-3p, mmu-miR-1b-3p, mmu-miR-200a-3p, mmu-miR-200b-3p, mmu-miR-200c-3p, mmu-miR-202-3p, mmu-miR-203-3p, mmu-miR-212-5p, mmu-miR-21a-3p, mmu-miR-21a-5p, mmu-miR-223-3p, mmu-miR-23b-3p, mmu-miR-24-3p, mmu-miR-26a-5p, mmu-miR-27a-3p, mmu-miR-27a-5p, mmu-miR-290a-5p, mmu-miR-292a-5p,
mmu-miR-297a-5p, mmu-miR-297b-3p, mmu-miR-297b-5p, mmu-miR-297c-5p, mmu-miR-298-5p, mmu-miR-29b-1-5p, mmu-miR-301b-3p, mmu-miR-3059-5p, mmu-miR-3064-5p, mmu-miR-3065-5p, mmu-miR-3070-2-3p, mmu-miR-3070-3p, mmu-miR-3072-3p, mmu-miR-3079-5p, mmu-miR-3082-5p, mmu-miR-3085-3p, mmu-miR-3089-5p, mmu-miR-3097-3p, mmu-miR-3099-3p, mmu-miR-30e-5p, mmu-miR-31-5p, mmu-miR-3105-3p, mmu-miR-3108-5p, mmu-miR-3110-5p, mmu-miR-324-3p,
mmu-miR-325-3p, mmu-miR-329-3p, mmu-miR-338-3p, mmu-miR-338-5p, mmu-miR-339-5p, mmu-miR-340-5p, mmu-miR-342-3p, mmu-miR-344d-3p, mmu-miR-344e-3p, mmu-miR-344f-5p, mmu-miR-3470a, mmu-miR-3473a, mmu-miR-3473c, mmu-miR-34a-5p, mmu-miR-34b-5p, mmu-miR-34c-5p, mmu-miR-362-3p, mmu-miR-362-5p, mmu-miR-363-5p, mmu-miR-375-3p, mmu-miR-376c-3p, mmu-miR-377-3p, mmu-miR-378a-3p, mmu-miR-381-3p, mmu-miR-382-5p,
mmu-miR-410-3p, mmu-miR-421-5p, mmu-miR-425-5p, mmu-miR-429-3p, mmu-miR-432, mmu-miR-434-3p, mmu-miR-452-5p, mmu-miR-463-5p, mmu-miR-465a-5p, mmu-miR-465b-5p, mmu-miR-465c-5p, mmu-miR-466a-3p, mmu-miR-466a-5p, mmu-miR-466b-3p, mmu-miR-466c-3p, mmu-miR-466d-3p, mmu-miR-466d-5p, mmu-miR-466e-3p, mmu-miR-466e-5p, mmu-miR-466f, mmu-miR-466f-3p, mmu-miR-466f-5p, mmu-miR-466i-3p, mmu-miR-466i-5p, mmu-miR-466k,
mmu-miR-466l-3p, mmu-miR-466l-5p, mmu-miR-466m-3p, mmu-miR-466n-3p, mmu-miR-466o-3p, mmu-miR-466p-3p, mmu-miR-466p-5p, mmu-miR-466q, mmu-miR-467f, mmu-miR-467g, mmu-miR-494-3p, mmu-miR-495-3p, mmu-miR-5101, mmu-miR-511-3p, mmu-miR-511-5p, mmu-miR-5113, mmu-miR-5119, mmu-miR-5124a, mmu-miR-5125, mmu-miR-5135, mmu-miR-532-5p, mmu-miR-539-3p, mmu-miR-539-5p, mmu-miR-541-5p, mmu-miR-582-5p,
mmu-miR-590-5p, mmu-miR-665-3p, mmu-miR-667-3p, mmu-miR-669b-5p, mmu-miR-669c-3p, mmu-miR-669e-3p, mmu-miR-669f-3p, mmu-miR-669m-3p, mmu-miR-675-3p, mmu-miR-677-5p, mmu-miR-686, mmu-miR-690, mmu-miR-691, mmu-miR-692, mmu-miR-693-3p, mmu-miR-696, mmu-miR-7018-3p, mmu-miR-7023-3p, mmu-miR-706, mmu-miR-7068-3p, mmu-miR-709, mmu-miR-717, mmu-miR-741-3p, mmu-miR-742-3p, mmu-miR-743a-3p,
mmu-miR-743b-3p, mmu-miR-758-3p, mmu-miR-759, mmu-miR-760-5p, mmu-miR-764-3p, mmu-miR-7a-1-3p, mmu-miR-7a-2-3p, mmu-miR-804, mmu-miR-876-5p, mmu-miR-882, mmu-miR-883a-3p, mmu-miR-883b-3p, mmu-miR-9-5p, mmu-miR-98-5p
